abnormal cingulum morphology
Mus musculus, Mouse Genome Informatics, Mammalian Phenotype annotations of single-gene genotypes

any structural anomaly of the white matter fiber bundle that projects from the cingulate gyrus to the entorhinal cortex in the brain

Identifier: MP:0008232
Parent terms: is a abnormal nervous system tract morphology; is a abnormal brain white matter morphology

Genes whose perturbation gives this phenotype (4):
- Map3k12 (mitogen-activated protein kinase kinase kinase 12): Map3k12<tm1Shir>/Map3k12<tm1Shir> PMID:17108173
- Shank3 (SH3 and multiple ankyrin repeat domains 3): Shank3<tm2.2Yhj>/Shank3<tm2.2Yhj> PMID:27161151
- tmm: tmm/tmm PMID:22455839
- Usp14 (ubiquitin specific peptidase 14): Usp14<ax-J>/Usp14<ax-J> PMID:5855800
